Organism: Homo sapiens
Source: Enrichr library Rare Diseases AutoRIF Gene Lists
Set type: genes associated with a disease
Resource: https://amp.pharm.mssm.edu/geneshot/

Genes (100):
- SOST (sclerostin)
- FABP7 (fatty acid binding protein 7)
- ERG (ETS transcription factor ERG)
- C3 (complement C3)
- CDK2 (cyclin dependent kinase 2)
- SLC23A1 (solute carrier family 23 member 1)
- SMS (spermine synthase)
- ECD (ecdysoneless cell cycle regulator)
- PCNA (proliferating cell nuclear antigen)
- SLC2A10 (solute carrier family 2 member 10)
- C6 (complement C6)
- APOE (apolipoprotein E)
- MAL (mal, T cell differentiation protein (MAL blood group))
- KIN (Kin17 DNA and RNA binding protein)
- VWF (von Willebrand factor)
- TNN (tenascin N)
- STAR (steroidogenic acute regulatory protein)
- INA (internexin neuronal intermediate filament protein alpha)
- TPR (translocated promoter region, nuclear basket protein)
- AIDA (axin interactor, dorsalization associated)
- SRI (sorcin)
- AFP (alpha fetoprotein)
- PRL (prolactin)
- POMC (proopiomelanocortin)
- AGA (aspartylglucosaminidase)
- LARS1 (leucyl-tRNA synthetase 1)
- PIP (prolactin induced protein)
- SRM (spermidine synthase)
- SST (somatostatin)
- CDC25A (cell division cycle 25A)
- TET1 (tet methylcytosine dioxygenase 1)
- CDK4 (cyclin dependent kinase 4)
- RGN (regucalcin)
- SLC2A4 (solute carrier family 2 member 4)
- LCAT (lecithin-cholesterol acyltransferase)
- F2 (coagulation factor II, thrombin)
- MGP (matrix Gla protein)
- VIT (vitrin)
- ADA (adenosine deaminase)
- GLA (galactosidase alpha)
- CYP11A1 (cytochrome P450 family 11 subfamily A member 1)
- MAG (myelin associated glycoprotein)
- MARS1 (methionyl-tRNA synthetase 1)
- MARCO (macrophage receptor with collagenous structure)
- NES (nestin)
- ITCH (itchy E3 ubiquitin protein ligase)
- TET2 (tet methylcytosine dioxygenase 2)
- MSC (musculin)
- CD4 (CD4 molecule)
- CXCL1 (C-X-C motif chemokine ligand 1)
- DERA (deoxyribose-phosphate aldolase)
- BAX (BCL2 associated X, apoptosis regulator)
- GAL (galanin and GMAP prepropeptide)
- SLC2A1 (solute carrier family 2 member 1)
- C2 (complement C2)
- APP (amyloid beta precursor protein)
- CIC (capicua transcriptional repressor)
- INHA (inhibin subunit alpha)
- BOLL (boule RNA binding protein)
- HMOX1 (heme oxygenase 1)
- CYP19A1 (cytochrome P450 family 19 subfamily A member 1)
- PALM (paralemmin)
- SLC23A2 (solute carrier family 23 member 2)
- BCR (BCR activator of RhoGEF and GTPase)
- SPP1 (secreted phosphoprotein 1)
- CASP7 (caspase 7)
- HFE (homeostatic iron regulator)
- FAS (Fas cell surface death receptor)
- MAK (male germ cell associated kinase)
- SERPINH1 (serpin family H member 1)
- RAN (RAN, member RAS oncogene family)
- SPARC (secreted protein acidic and cysteine rich)
- KDM2A (lysine demethylase 2A)
- POLE (DNA polymerase epsilon, catalytic subunit)
- MTHFD1 (methylenetetrahydrofolate dehydrogenase, cyclohydrolase and formyltetrahydrofolate synthetase 1)
- CDK6 (cyclin dependent kinase 6)
- MIP (major intrinsic protein of lens fiber)
- HP (haptoglobin)
- HIF1A (hypoxia inducible factor 1 subunit alpha)
- BRAF (B-Raf proto-oncogene, serine/threonine kinase)
- ERAS (ES cell expressed Ras)
- OSCAR (osteoclast associated Ig-like receptor)
- ALDH2 (aldehyde dehydrogenase 2 family member)
- PSEN1 (presenilin 1)
- PRDX4 (peroxiredoxin 4)
- EGLN1 (egl-9 family hypoxia inducible factor 1)
- EGLN3 (egl-9 family hypoxia inducible factor 3)
- REN (renin)
- G6PD (glucose-6-phosphate dehydrogenase)
- CAST (calpastatin)
- PRKN (parkin RBR E3 ubiquitin protein ligase)
- TET3 (tet methylcytosine dioxygenase 3)
- BAD (BCL2 associated agonist of cell death)
- PRCP (prolylcarboxypeptidase)
- LAT (linker for activation of T cells)
- TYR (tyrosinase)
- CFP (complement factor properdin)
- EGF (epidermal growth factor)
- TNF (tumor necrosis factor)
- FBN1 (fibrillin 1)

Set: Scurvy
